GO term: S-(hydroxymethyl)glutathione dehydrogenase [NAD(P)+] activity
Species: Schizosaccharomyces pombe
Database: Gene Ontology annotations
Description: Catalysis of the reaction: S-(hydroxymethyl)glutathione + NAD(P)+ = S-formylglutathione + NAD(P)H + H+.
Identifier: GO:0051903
Parent terms: is a oxidoreductase activity, acting on the CH-OH group of donors, NAD or NADP as acceptor
Child terms with annotated genes: S-(hydroxymethyl)glutathione dehydrogenase (NADP+) activity (2); S-(hydroxymethyl)glutathione dehydrogenase (NAD+) activity (2)
Aspect: molecular function
Evidence codes: IBA biological aspect of ancestor; IEA electronic annotation

Genes annotated directly (2):
- fmd3 (glutathione-dependent formaldehyde dehydrogenase): enables, IEA; IBA
- fmd1 (glutathione-dependent formaldehyde dehydrogenase): enables, IEA; IBA
